# Hamman-Rich syndrome

Organism: Homo sapiens
Source: DisGeNET, curated associations
Class: Disease or Syndrome

Associated genes (14):
- ABCA3 (ATP binding cassette subfamily A member 3): score 0.40; ORPHANET; 1 papers
- SFTPC (surfactant protein C): score 0.32; ORPHANET; 1 papers
- PARN (poly(A)-specific ribonuclease): score 0.31; ORPHANET; 1 papers
- TERC (telomerase RNA component): score 0.31; ORPHANET; 2 papers
- TERT (telomerase reverse transcriptase): score 0.31; ORPHANET; 1 papers
- RTEL1 (regulator of telomere elongation helicase 1): score 0.31; ORPHANET; 1 papers
- SFTPA1 (surfactant protein A1): score 0.31; ORPHANET; 1 papers
- DSP (desmoplakin): score 0.30; ORPHANET; 1 papers
- FAM13A (family with sequence similarity 13 member A): score 0.30; ORPHANET; 1 papers
- ATP11A (ATPase phospholipid transporting 11A): score 0.30; ORPHANET; 1 papers
- STN1 (STN1 subunit of CST complex): score 0.30; ORPHANET; 1 papers
- DPP9 (dipeptidyl peptidase 9): score 0.30; ORPHANET; 1 papers
- MUC5B (mucin 5B, oligomeric mucus/gel-forming): score 0.30; ORPHANET; 2 papers
- SFTPA2 (surfactant protein A2): score 0.30; ORPHANET; 1 papers

UMLS: C0085786
